# negative regulation of developmental growth (GO:0048640)

Organism: Homo sapiens
Source: miEAA, GO Annotations indirect mature

microRNAs (10):
- hsa-miR-8064
- hsa-miR-4764-5p
- hsa-miR-152-3p
- hsa-miR-6796-3p
- hsa-miR-99a-5p
- hsa-miR-425-5p
- hsa-miR-24-3p
- hsa-miR-26b-5p
- hsa-miR-100-5p
- hsa-miR-8485
